GO term: N-acetylgalactosamine 4-sulfate 6-O-sulfotransferase activity
Species: Xenopus tropicalis
Database: Gene Ontology annotations
Description: Catalysis of the reactions: n 3'-phosphoadenylyl sulfate + chondroitin 4'-sulfate = n adenosine 3',5'-bisphosphate + chondroitin 4',6'-bissulfate + n H+, and n 3'-phosphoadenylyl sulfate + dermatan 4'-sulfate = n adenosine 3',5'-bisphosphate + dermatan 4',6'-bissulfate + n H+.
Identifier: GO:0050659
Parent terms: is a sulfotransferase activity
Aspect: molecular function
Evidence codes: IBA biological aspect of ancestor

Genes annotated directly (1):
- chst15 (carbohydrate (N-acetylgalactosamine 4-sulfate 6-O) sulfotransferase 15): enables, IBA
